# CEP83-DT

Organism: Homo sapiens
Source: Enrichr library lncHUB lncRNA Co-Expression
Set type: genes whose expression correlates most with the named gene across public RNA-seq samples
Resource: https://amp.pharm.mssm.edu/lnchub/

Genes (100):
- ACYP1 (acylphosphatase 1)
- ADGRL1 (adhesion G protein-coupled receptor L1)
- AMN1 (antagonist of mitotic exit network 1 homolog)
- ARHGAP33 (Rho GTPase activating protein 33)
- ARIH2OS (ARIH2 opposite strand lncRNA)
- ARL3 (ARF like GTPase 3)
- ATXN7L2 (ataxin 7 like 2)
- BEX3 (brain expressed X-linked 3)
- BRD3OS (BRD3 opposite strand)
- BRD8 (bromodomain containing 8)
- BTF3L4 (basic transcription factor 3 like 4)
- C1GALT1C1L (C1GALT1 specific chaperone 1 like)
- CBX1 (chromobox 1)
- CDKL3 (cyclin dependent kinase like 3)
- CDKN2C (cyclin dependent kinase inhibitor 2C)
- CNBD2 (cyclic nucleotide binding domain containing 2)
- COA5 (cytochrome c oxidase assembly factor 5)
- DYNLT2 (dynein light chain Tctex-type 2)
- E2F1 (E2F transcription factor 1)
- EFCAB7 (EF-hand calcium binding domain 7)
- EHMT2 (euchromatic histone lysine methyltransferase 2)
- EID2B (EP300 interacting inhibitor of differentiation 2B)
- EXTL2 (exostosin like glycosyltransferase 2)
- FAM161A (FAM161 centrosomal protein A)
- FAM171A2 (family with sequence similarity 171 member A2)
- FAM216A (family with sequence similarity 216 member A)
- FAM218A (family with sequence similarity 218 member A)
- FAM229B (family with sequence similarity 229 member B)
- GPR137C (G protein-coupled receptor 137C)
- GPR173 (G protein-coupled receptor 173)
- GRK4 (G protein-coupled receptor kinase 4)
- H2AZ2 (H2A.Z variant histone 2)
- HFM1 (helicase for meiosis 1)
- HIRIP3 (HIRA interacting protein 3)
- HSDL1 (hydroxysteroid dehydrogenase like 1)
- HSF2 (heat shock transcription factor 2)
- IFT52 (intraflagellar transport 52)
- IFT81 (intraflagellar transport 81)
- ING4 (inhibitor of growth family member 4)
- IQCC (IQ motif containing C)
- KDM4D (lysine demethylase 4D)
- KHDC1 (KH domain containing 1)
- LDOC1 (LDOC1 regulator of NFKB signaling)
- LEKR1 (leucine, glutamate and lysine rich 1)
- MAGEF1 (MAGE family member F1)
- MKS1 (MKS transition zone complex subunit 1)
- MORN4 (MORN repeat containing 4)
- MSANTD3-TMEFF1 (MSANTD3-TMEFF1 readthrough)
- MSI1 (musashi RNA binding protein 1)
- NRSN2 (neurensin 2)
- NT5M (5',3'-nucleotidase, mitochondrial)
- OSGEPL1 (O-sialoglycoprotein endopeptidase like 1)
- PABPC5 (poly(A) binding protein cytoplasmic 5)
- PARP2 (poly(ADP-ribose) polymerase 2)
- PCIF1 (phosphorylated CTD interacting factor 1)
- POLR3F (RNA polymerase III subunit F)
- POMGNT2 (protein O-linked mannose N-acetylglucosaminyltransferase 2 (beta 1,4-))
- PRAF2 (PRA1 domain family member 2)
- PRPSAP2 (phosphoribosyl pyrophosphate synthetase associated protein 2)
- PRR3 (proline rich 3)
- PRTFDC1 (phosphoribosyl transferase domain containing 1)
- PSIP1 (PC4 and SRSF1 interacting protein 1)
- RAB28 (RAB28, member RAS oncogene family)
- RRAGB (Ras related GTP binding B)
- SERF1A (small EDRK-rich factor 1A)
- SERF1B (small EDRK-rich factor 1B)
- SKA2 (spindle and kinetochore associated complex subunit 2)
- SOX12 (SRY-box transcription factor 12)
- STARD6 (StAR related lipid transfer domain containing 6)
- SYCE2 (synaptonemal complex central element protein 2)
- TBCB (tubulin folding cofactor B)
- TCEA2 (transcription elongation factor A2)
- THAP10 (THAP domain containing 10)
- TIGD1 (tigger transposable element derived 1)
- TIGD7 (tigger transposable element derived 7)
- TMEFF1 (transmembrane protein with EGF like and two follistatin like domains 1)
- TNPO2 (transportin 2)
- TRAM1L1 (translocation associated membrane protein 1 like 1)
- TRO (trophinin)
- TTC32 (tetratricopeptide repeat domain 32)
- UNK (unk zinc finger)
- USP11 (ubiquitin specific peptidase 11)
- ZBED11 (zinc finger BED-type containing 11)
- ZBED8 (zinc finger BED-type containing 8)
- ZC4H2 (zinc finger C4H2-type containing)
- ZDHHC15 (zDHHC palmitoyltransferase 15)
- ZFP1 (ZFP1 zinc finger protein)
- ZFP37 (ZFP37 zinc finger protein)
- ZNF177 (zinc finger protein 177)
- ZNF2 (zinc finger protein 2)
- ZNF287 (zinc finger protein 287)
- ZNF300 (zinc finger protein 300)
- ZNF346 (zinc finger protein 346)
- ZNF501 (zinc finger protein 501)
- ZNF512 (zinc finger protein 512)
- ZNF559-ZNF177 (ZNF559-ZNF177 readthrough)
- ZNF599 (zinc finger protein 599)
- ZNF711 (ZFX family zinc finger ZNF711)
- ZNF879 (zinc finger protein 879)
- ZSCAN26 (zinc finger and SCAN domain containing 26)
